Organism: Schizosaccharomyces pombe
Source: Gene Ontology annotations
Aspect: molecular function
Evidence codes: EXP inferred from experiment; IBA biological aspect of ancestor; IDA direct assay; IEA electronic annotation; IGI genetic interaction; IMP mutant phenotype; ISM sequence model; ISO sequence orthology; ISS sequence or structural similarity; NAS non-traceable author statement; TAS traceable author statement

Genes annotated directly (36):
- arf1 (ADP-ribosylation factor-like protein Arf1): enables, IEA; ISS
- arf6 (ADP-ribosylation factor-like protein Arf6): enables, IEA; ISO PMID:18060866
- atb2 (tubulin alpha 2): enables, ISS
- bms1 (GTP-binding protein Bms1): enables, ISS; IBA
- cdc42: enables, EXP (happens during mitotic interphase; part of bipolar cell growth) PMID:18328707; IDA PMID:18793338; IEA; IBA
- dml1: enables, ISM
- fet5: enables, ISS; IBA; IEA
- gpa1 (G-protein alpha subunit): enables, IMP PMID:1905818; IMP PMID:19285552; IEA
- gpn2: enables, ISS; IBA; IEA
- grn1: enables, ISM
- gtr1 (Gtr1/RagA G protein Gtr1): enables, ISS; IBA
- gtr2: enables, ISS; IBA
- hbs1: enables, IEA; ISO; ISS; IBA
- nda2 (tubulin alpha 1): enables, ISS
- nog2: enables, ISO
- npa3: enables, IEA; ISS; IBA
- ras1: enables, IDA PMID:7483844; IEA; ISS; IBA
- rhb1: enables, IDA PMID:12869548; IDA PMID:16262791; IEA; ISS; 1 more
- rho1: enables, IDA PMID:18793338; EXP PMID:24498240; IEA; IBA
- rho2: enables, IDA PMID:18793338; EXP PMID:24498240; IEA; IBA
- rho3: enables, IDA PMID:18793338; IEA; IBA
- rho4: enables, IDA PMID:18793338; IEA; IBA
- ryh1: enables, IDA PMID:20623139; IEA; IBA
- sey1 (GTP-binding protein Sey1): enables, IBA; IEA
- spg1: enables, IDA (part of septation initiation signaling) PMID:9742395; IEA; IBA
- spi1: enables, IDA PMID:9504913; IEA; IBA
- srp54 (RNA-binding signal recognition particle subunit Srp54): enables, IMP PMID:7969124; IEA; ISS
- sup35 (eRF3-like class 2 translation release factor sup35): enables, IDA PMID:19417105; IEA; IBA
- tif213 (translation initiation factor eIF2 gamma subunit tif213): enables, IEA; ISS
- tif52 (translation initiation factor Tif52): enables, IEA; ISO; ISS
- tuf1 (translation elongation factor EF-Tu Tuf1): enables, IEA; ISO; ISS
- ynd1 (apyrase): enables, IDA PMID:12686557
- ypt1: enables, IGI with SGD:S000001856 PMID:2328721; IEA; IBA
- ypt2: enables, IDA PMID:20130084; IEA; IBA
- ypt7: enables, TAS PMID:9443913; IEA
- zng1 (nucleotide-binding domain-containing protein CobW/HypB/UreG): enables, ISS

Genes annotated directly: enables, IEA; IBA (23):
sar1 ypt3 ski7 gem1 ypt5 tef102 mef2 ria1 tef101 cwf10 tef103 mtg2 srp101 fzo1 msp1 SPOM_SPAC3F10.16C dnm1 eft202 eft201 ypt4 mef1 rho5 vps1

Genes annotated directly: enables, IEA; ISO (4):
guf1, mti2, SPOM_SPAC9.07C, ypt71

Genes annotated directly: enables, IEA (6):
- alp41 (GTP-binding protein involved in beta-tubulin folding Alp41)
- gpa2 (heterotrimeric G protein alpha-2 subunit Gpa2)
- mss1
- ure7 (urease accessory protein UREG)
- nda3 (beta-1 tubulin)
- gtp1 (GTP-binding protein Gtp1)

Genes annotated directly: enables, IBA (10):
- spn5 (meiotic septin Spn5)
- spn2 (septin spn2)
- mtg1
- nog1 (GTP-binding protein Nog1)
- spn3 (mitotic septin Spn3)
- spn6 (septin Spn6)
- spn1 (septin Spn1)
- spn4 (septin Spn4)
- tsr1 (ribosome biogenesis protein Tsr1)
- spn7 (meiotic septin Spn7)

Complexes and other annotated entities (4):
- ERF1-ERF3 translation termination complex: enables, NAS PMID:19417105
- Signal recognition particle: enables, NAS PMID:7969124
- DOM34-HBS1 ribosome dissociation complex: enables, NAS PMID:20890290
- RAG guanosine triphosphatase complex: enables, NAS PMID:29199950

GO term: GTPase activity
Catalysis of the reaction: GTP + H2O = GDP + H+ + phosphate.
Identifier: GO:0003924
Parent terms: is a ribonucleoside triphosphate phosphatase activity
Child terms with annotated genes: G protein activity (11); GTPase motor activity (4)
